Barrett's esophagus
Homo sapiens, Enrichr library Jensen DISEASES

Set type: genes associated with a disease
Resource: http://diseases.jensenlab.org/

Genes (20):
ASCC1 ATP12A ATP4A BARX1 CDX2 CTDP1 DNAJC22 ERBB2 FOXF1 GDF7 HGD LINC00208 MIR4508 PDPN PTGS2 S100A8 TCF20 TP53 TSPAN18 WWOX
